# mRNA cleavage and polyadenylation specificity factor complex

Organism: Saccharomyces cerevisiae S288C
Source: Gene Ontology annotations
Aspect: cellular component
Evidence codes: IBA biological aspect of ancestor; IDA direct assay; IEA electronic annotation; IPI physical interaction

A multisubunit complex that binds to the canonical AAUAAA hexamer and to U-rich upstream sequence elements on the pre-mRNA, thereby stimulating the otherwise weakly active and nonspecific polymerase to elongate efficiently RNAs containing a poly(A) signal.

Genes annotated directly (16):
- CFT1 (cleavage/polyadenylation factor CFT1): part of, IDA PMID:10523662; IDA PMID:12819204; IPI PMID:12819204; IBA
- CFT2 (cleavage polyadenylation factor subunit CFT2): part of, IDA PMID:10523662; IDA PMID:12819204; IPI PMID:12819204; IEA; 1 more
- FIP1 (cleavage polyadenylation factor subunit FIP1): part of, IDA PMID:12819204; IPI PMID:12819204
- GLC7 (type 1 serine/threonine-protein phosphatase catalytic subunit GLC7): part of, IDA PMID:12819204; IPI PMID:12819204
- MPE1 (cleavage polyadenylation factor subunit MPE1): part of, IDA PMID:12819204; IPI PMID:12819204
- PAP1 (polynucleotide adenylyltransferase PAP1): part of, IDA PMID:12819204; IPI PMID:12819204
- PFS2 (cleavage polyadenylation factor subunit PFS2): part of, IDA PMID:12819204; IPI PMID:12819204; IBA
- PTA1 (RNA-processing protein PTA1): part of, IDA PMID:10523662; IDA PMID:12819204; IPI PMID:12819204; IDA PMID:9099738; 1 more
- PTI1 (cleavage polyadenylation factor subunit PTI1): part of, IDA PMID:12819204; IPI PMID:12819204; IBA
- REF2 (RNA-processing protein REF2): part of, IDA PMID:12819204; IPI PMID:12819204
- RNA15 (Rna15p): part of, IBA
- SSU72 (RNA polymerase II subunit A C-terminal domain phosphatase): part of, IPI with PAP1 PMID:12453421; IPI with FIP1 PMID:12453421; IPI with YSH1 PMID:12453421; IPI with PFS2 PMID:12453421; 4 more
- SWD2 (WD-repeat containing protein SWD2): part of, IDA PMID:12819204; IPI PMID:12819204
- SYC1 (cleavage polyadenylation factor subunit SYC1): is active in, IDA PMID:12819204 | part of, IPI PMID:12819204
- YSH1 (cleavage polyadenylation factor subunit YSH1): part of, IDA PMID:10523662; IDA PMID:12819204; IPI PMID:12819204; IBA
- YTH1 (cleavage polyadenylation factor RNA-binding subunit YTH1): part of, IDA PMID:12819204; IPI PMID:12819204; IBA

Identifier: GO:0005847
Parent terms: is a mRNA cleavage factor complex
